Organism: Homo sapiens
Source: Enrichr library Virus-Host PPI P-HIPSTer 2020
Set type: human proteins that interact, or are predicted to interact, with a virus or viral protein
Resource: http://phipster.org/

Genes (15):
YWHAH, YWHAQ, SRC, STAT3, YWHAB, UBC, SFN, STAT1, YWHAE, AP2A1, ATM, YWHAG, GRB2, GRK2, YWHAZ

Gene list: Human betaherpesvirus 5 helicase-primase helicase subunit (gene: UL105)
